Organism: Drosophila melanogaster
Source: Alliance of Genome Resources disease annotations
Evidence codes: IEA electronic annotation

Associated genes (1):
- Vps16A (Vacuolar protein sorting 16A): implicated via orthology, IEA based on VPS16 (Hsa)

Disease: dystonia 30
A dystonia characterized by the onset of symptoms in the first decades of life, with oromandibular, cervical, bulbar, or upper limb dystonia, and usually show slow progression to generalized dystonia. Some patients may lose ambulation and have neurocognitive impairment, including mild intellectual disability or psychiatric manifestations with has material basis in heterozygous mutation in the VPS16 gene on chromosome 20p13.
Identifier: DOID:0060937
Synonyms: DYT30; VPS16-associated disorder; VPS16-related condition
Parent terms: is a autosomal dominant disease; is a dystonia
